Bamforth syndrome
Homo sapiens, Enrichr library Rare Diseases AutoRIF ARCHS4 Predictions

Set type: genes associated with a disease
Resource: https://amp.pharm.mssm.edu/geneshot/

Genes (200):
A1BG, ABCB11, ABCB4, ABCG5, ABCG8, ACOT12, ACOX2, ACSM2A, ACSM2B, ACSM5, ADH1A, ADH1C, ADH4, ADH6, ADM2, AFAP1L2, AFM, AGXT, AGXT2, AKR1C4, AKT2, ALB, ALDH4A1, AMDHD1, ANG,
ANGPTL3, AOX1, APCS, APOA5, APOC2, APOC3, APOC4-APOC2, APOF, APOH, ARG1, ATOH8, BAAT, BHMT, BHMT2, BMP8A, C16orf89, C3P1, C4A, C4B, C4BPA, C4B_2, C5, C6, C8A, C8B,
C9, CDH1, CFH, CFHR1, CFHR2, CFHR3, CFHR4, CFHR5, COL9A3, CPB2, CTD-2182N23.1, CYP2A6, CYP2B6, CYP2C19, CYP2C8, CYP2C9, CYP2D6, CYP2E1, CYP4A11, CYP4A22, CYP4F2, CYP8B1, DIO1, DMGDH, DMKN,
DPYS, EHHADH, F11, F12, F13B, F2, F7, F9, FAM167A, FCN2, FCN3, FGA, FGB, FGG, FGL1, FMO3, FNDC1, FOXE1, FTCD, GALNT18, GLYAT, GLYATL1, GNMT, GPX3, GYS2,
HAO1, HAO2, HGD, HGFAC, HPD, HPN, HPR, HPX, HRG, HSD17B6, IGFALS, INHBC, INPP5J, ISM1, ITIH1, ITIH4, IYD, KCNJ15, KCNJ16, KCNQ1, KLKB1, KNG1, KRT7, LPA, LPCAT2,
LRG1, MASP2, MAT1A, MATN2, MBL2, MLEC, MMP15, MST1, MTARC2, MTND4P20, NALF2, NAT2, OGDHL, OIT3, ORM1, ORM2, PAH, PAX8, PDE8B, PGLYRP2, PKHD1L1, PLG, PLGLB2, PON1, POR,
PROC, RAP1GAP, RDH16, RGN, RP11-35N6.6, RP11-72B4.2, RP4-608O15.3, RP5-966M1.6, RRBP1, SAA2-SAA4, SAA4, SDS, SEC16B, SERPINA10, SERPINA4, SERPINC1, SHMT1, SLC22A1, SLC22A7, SLC25A29, SLC25A47, SLC26A4, SLC26A7, SLC27A2, SLC27A5,
SLC2A2, SLC39A14, SLC5A5, SLC5A8, SLCO1B1, SLCO1B3, SMOC2, SORD, ST6GAL1, TAT, TDO2, TFR2, TG, TMPRSS6, TMT1A, TPO, TSHR, UGT1A1, UGT1A3, UGT1A4, UGT2B4, UGT2B7, UROC1, VTN, WDR72
